# Pparg (peroxisome proliferator activated receptor gamma) (part 1 of 7)

Organism: Mus musculus
Source: UniBind robust binding sites
Method: ChIP-seq peaks with a well-placed motif match, within 1000 bases of a transcription start site; from most of the collection's experiments

Genes with a site, most supported first (19952):
Hacl2, Mlst8, Ech1, Agpat3, Gm47992, Etfb, Etfbl, ENSMUSG00000099137, ENSMUSG00000098057, Acox1, Ten1, Bkgd, Etfa, Adck2, Cycs, 5430402O13Rik, Dbi, 3110009E18Rik, Mtarc1, Pan2, Pus10, Pex13, Hadh, Txndc12, Btf3l4,
Chchd2, Retsat, Mars1, Reep5, Hsd17b4, Fitm2, ENSMUSG00000053353, Elmod3, Gm43912, Gsk3a, Fah, Piezo1, Gm37510, Aldh9a1, ENSMUSG00000095752, Tmcc3, Cluh, Sec24c, Vwa8, Calcoco1, Ap5s1, Kat14, Pet117, Etfdh, 4930579G24Rik,
Gm12523, Acadm, ENSMUSG00000089475, Gm9484, Tmed5, Ccdc18, Cidec, Ppp1r15b, Gm26616, B230208H11Rik, Iba57, Mpdu1, Kat7, Gm11520, Stat5a, Aco2, Phf5a, Nr1h3, Slc39a1, Lexis1, Cd36, Chic2, Zfp326, Tmem140, Pex11g,
Cnot1, 4930513N10Rik, Akap7, Gm40617, Gm34921, Lgals3bp, Rock2, Ptgr2, Gm47732, Klf10, Litaf, Cpeb3, Dnajc19, Crtc2, ENSMUSG00000082768, Cmpk1, Pdgfra, Acads, ENSMUSG00000099068, ENSMUSG00000107440, Rps19, Tlcd3b, Lpl, Stat1, Ltc4s,
Natd1, Fkbp10, P3h4, Gm37947, Hcls1, Ccdc191, Qtrt2, Acaa2, Gm23119, Marchf5, Slc25a25, Zeb2, Cat, Pkig, Coq3, Srsf4, Rnf4, Hcar1, Arl6ip1, Slc25a20, Gm37760, Adcy10, Canx, Emc9, ENSMUSG00000089680,
Etv3, Abcd3, Tmem245, Tmem53, Armh1, Acot7, Cdk14, Qdpr, Gm43413, ENSMUSG00000089783, Gm43645, Gm4651, Slc1a5, Tmem143, Syngr4, Ndufc2, Mlycd, ENSMUSG00000111666, Zscan26, Dennd6b, Tomm70a, Gm16168, Gm24867, Snord60, Cep120,
ENSMUSG00000088689, Pcx, Lgals12, Caprin1, Lrrc39, Aqp7, Gm12602, Trit1, Snora73a, Snhg3, Slc25a34, Lmbr1, ENSMUSG00000097561, Slc2a9, Gm44127, Pparg, Gapdh, Whamm, ENSMUSG00000109237, Elmod2, Casp8, Gm15373, Slc18b1, Calhm6, Nr2c1,
Rtn4rl1, Eci2, Arsb, Gm47210, Dgat1, Atxn10, Vim, Hsdl2, ENSMUSG00000087896, Zfp768, Acsl1, Dlat, Me1, A330041J22Rik, Cd99l2, Adhfe1, Dedd, Fnip1, Tom1l2, Drc3, Pimreg, Acsf2, Nfe2l1, Oxsm, ENSMUSG00000115100,
1700108F19Rik, Map3k12, Gm49518, Ccdc80, Oacyl, Gsto1, Dab2ip, ENSMUSG00000085357, Pxmp4, Slc5a6, Atraid, Baz1b, Snx10, Scaf1, Slc27a1, Lonp2, Pdp2, Cdc25a, Rab9, Gm36970, Prg4, Gm37106, Ccdc170, Aifm2, Gstt2,
Csnk1g2, Ggnbp2, Aldh6a1, Lin52, Tpt1, Gm4285, Apol6, Setd4, Tmem87a, Ganc, Gm14321, Gm55835, Dram2, Cept1, Scp2, Luzp1, Grpel1, 2210406O10Rik, Atxn2, Gm43037, 2310001H17Rik, Fam53b, Echs1, Hyal2, Gm9917,
Oxsr1, Gm28319, Gigyf2, Gm31763, ENSMUSG00000089451, Stat6, Atpaf2, Pcnx4, Gm47166, A530016L24Rik, Ngly1, Hesx1, Gmfb, Ephx2, Zfp957, Ccdc50, 4632428C04Rik, Map4k3, ENSMUSG00000054957, Arl2, Dynlrb1, Zmynd8, Ca13, Dennd4b, Prpf38b,
Nadk, Ankrd65, ENSMUSG00000098638, Tmem116, Slc35b4, ENSMUSG00000108185, Parp11, Fxyd1, Gm44706, Jak3, Gm26759, 4930523C07Rik, ENSMUSG00000104111, Gm37168, 4930543I11Rik, Igfbp4, Nln, Gm15324, Arhgef40, Chrna2, Mbnl2, Hic2, Gm49573, Spdyaos, Slc25a46,
ENSMUSG00000092124, Rpl21-ps8, Aldh3b2, 2010003K11Rik, ENSMUSG00000117664, Gm50334, Il2ra, Uckl1, S100a13, S100a1, Pnrc1, Pgm1, Ak2, Acacb, Erp29, Rarres2, Rnu7, Smim10l1, Picalm, Gm45187, Gm45416, Hspd1, Hspe1, Maip1, Tyw5,
Pex19, Gm16235, ENSMUSG00000112539, Pym1, Tnip1, Sparc, Abhd15, Ankrd40cl, Rpl27, Cdc27, Myl4, Laptm4a, Tspan14, Ppp2r2a, Sack1a, Asap1, Adcy6, Cela1, Gm35853, Tnk2, Mylk, Gm49704, Lnpep, Sf1, ENSMUSG00000079467,
ENSMUSG00000102329, Exd1, Chp1, Shld1, Gm15557, Ppdpf, Gm26671, ENSMUSG00000103641, Plekhf2, Mir1960, Thap6, Grcc10, Hnrnpl, Gm44704, 2310010J17Rik, Zfp703, ENSMUSG00000109603, Gnai2, Gm26797, Bhlhb9, Cavin2, Cpsf4l, Cant1, 1700064M15Rik, Tnfaip2,
Selenop, Plcxd2, Ndufb10, Gm52981, Add3, Arhgap11a, Siglec1, Phgdh, Gm43350, Decr1, ENSMUSG00000105068, Steap4, Hgf, Rsbn1l, A630072M18Rik, Rchy1, Git2, Gm43482, Ap4m1, Mcm7, Mkln1os, Rmnd5a, 5730405O15Rik, Gm28095, Nabp1,
Vps26a, Tmem259, ENSMUSG00000092686, Hsp90b1, Ttc41, Zfp672, Cavin1, Aoc3, Septin9, Ifrd1, Gm7008, Mir1938, ENSMUSG00000089153, 9430078K24Rik, ENSMUSG00000113259, Dusp22, Arf4, ENSMUSG00000090861, Sucla2, ENSMUSG00000100880, Mpst, Zfp740, Nfkbiz, Ergic1, Osbpl1a,
Gm49970, Mir145a, Atg2a, Slf2, Prdx3, Abi1, ENSMUSG00000087382, Gne, Nos3, Gm43302, Gbp6, Immt, Gm44771, Eif3f, Ptpn4, ENSMUSG00000097113, Coq8a, B430219N15Rik, Ginm1, Smpd2, Ppil6, Gm48061, ENSMUSG00000110843, Gm26576, Syne3,
Tmem179, Zfp386, ENSMUSG00000053499, Cast, Vps28, Cpt1b, Sod2, Hcfc1r1, Thoc6, Kat2b, Crem, Eif1a, Aldh3b3, Ccdc85b, Dtx4, Marveld1, Hspa5, 3300002I08Rik, Sema4a, Cks1b, Shc1, ENSMUSG00000088016, Alad, Pex10, Cldn15,
Gys2, Isoc2a, Timm50, Gm22018, Gm16096, Mcam, Lctl, ENSMUSG00000110827, ENSMUSG00000098736, ENSMUSG00000101227, Rc3h1, ENSMUSG00000086350, Cox20, Gm5950, Ggt5, Helb, Cdk12, Becn1, Gm18726, Pnpla8, Siva1, Itga1, Pabpn1, Gm18092, Gga1,
Eif4g1, Polr2h, Naa50, Il10rb, Zfp36l2, Gm6225, Ndufa2, Ik, Gm50366, ENSMUSG00000117891, Rbm4b, Neat1, Mrpl16, Tjp2, Hectd2, Rbck1, Mynn, Mbnl1, Slc35a3, Slc44a3, ENSMUSG00000085002, Preb, Scarb2, Lncpint, Thumpd3,
Gm43868, Isoc2b, Gys1, Ruvbl2, ENSMUSG00000076036, Zranb1, Chid1, Gpat4, ENSMUSG00000103925, Gm45253, Calr3, Gm45640, Ripor1, St3gal2, Fmr1, Zrsr2, Fam168b, Rxrg, Uqcc6, Slc1a4, Serpinf1, Taf15, Acaca, Gm22059, ENSMUSG00000086162,
Tsen54, Caskin2, Smoc1, Acot2, Dtnbp1, Ndufs6, Mrpl36, Gm49395, Gm49077, Exosc4, ENSMUSG00000101888, Gabpa, Atp5pf, Eva1c, Noxo1, Gfer, Vegfa, Nudt12, Zbtb14, Ifit1bl1, Edf1, Ttn, Crnkl1, Cfap61, ENSMUSG00000080880,
S100a10, A530020G20Rik, Pla2g12a, Ubap1, Selenoi, Gm15751, Castor2, Gm15627, Gm13717, 2210408F21Rik, Zfp467, Lpar5, Gm47861, ENSMUSG00000108575, ENSMUSG00000099803, Acsm5, ENSMUSG00000053358, Cln3, Fadd, Slc38a7, Def8, Acta1, Fam219b, Ogt, Diaph2,
Gm28286, Spata17, ENSMUSG00000055872, Eef2, Arl1, Gm4925, Gm32468, Mbd6, Rnf187, Kdm6bos, Acadvl, Gm12336, Mir22, Arhgap23, Gm47096, Gstz1, Wdr37, Gm48374, Gcnt2, Fancc, Psmd6, Gm49303, Pspc1, Eppk1, Pde1b,
Mir6540, Fbxl17, ENSMUSG00000117414, Tcf7l2, Tank, Atp5mc3, Gm13973, Bub1b, Gm11763, ENSMUSG00000085274, Pex2, Med8, Szt2, Nfyc, ENSMUSG00000087307, Ccnl2, Sod3, Galnt9, Plod3, Znhit1, Ndufa5, Asb15, Smkr-ps, Hoxa9, Plekha8,
Gadd45a, Necap1, Fbxo46, Arpin, Unc45a, 2310057M21Rik, Tpcn2, Retn, Scoc, Apoc3, Fbxo9, Cilk1, Gm5627, Glyctk, Gm18303, Acadl, Tmbim1, Ugt1a8, Dusp28, Ppp1r12b, Gm38036, Gm32250, Gm47710, Nrbf2, 5730420D15Rik,
ENSMUSG00000092593, Hsd17b6, Mgat1, ENSMUSG00000087347, Klf11, Arhgap5, Tecpr2, Cinp, ENSMUSG00000114732, Txndc15, Fbp2, ENSMUSG00000114554, Gm29742, Zfr, Vps13b, Ubr5, Lgals1, Zfp385a, Pam16, Dnajc28, ENSMUSG00000117069, Prepl, Camkmt, Zfand5, Prkg1,
Oga, ENSMUSG00000062319, Ptpa, Gm13441, Ak1, Chn1os1, Mgst2, Rhoc, Ap1ar, Gm43653, Zbtb40, Gm15615, Atp6v0a2, Ssc4d, Serpine1, ENSMUSG00000106871, Hibadh, E230016M11Rik, Gm44236, Clstn3, Map4k1, Eif3k, Gramd1a, Sema4b, ENSMUSG00000084783,
Arrdc2, Zdhhc1, Osgin1, Mpzl2, Bcl2l10, Prkar2a, Pgk1, Pfkfb1, Il1r1, Cnot9, Usp37, Tor1aip1, Tor1aip2, Pttg1ip, Stk11, Mmp19, Gm11773, Gm48558, Gm18025, Rbm25, ENSMUSG00000114800, Rreb1, Ebf2, Has2os, ENSMUSG00000098308,
Zfp7, Gm49527, Rtp4, Gm5165, Mocs1, Gm20540, Galm, Sft2d3, Slc35a4, Apbb3, Synpo, Ppp6r3, Mrpl11, Sh2d3c, Gm13470, Spc25, Arhgap1, Selenbp1, Polr3gl, Mov10, Gbp3, Zcchc7, Gm22154, Arid1a, Gale,
Ece1, Mtor, Tmem33, Gm40314, Gm20121, Gm53044, Gm5112, Zfp784, Gm44530, Igsf6, Ubfd1, Ears2, Sult1a1, Gatd1, Gm47121, Pgrmc1, ENSMUSG00000099108, Txlng, Sgk3, Gm28942, Slc19a2, Pigm, ENSMUSG00000102234, Hsd11b1, Palm,
Wdr18, Timm13, ENSMUSG00000112084, Tmt1b, Limk2, Cfap36, Plscr3, Ccl9, Kansl1, Cyth1, Slc25a10, ENSMUSG00000086929, Glrx5, Gm29318, Ap1g2, ENSMUSG00000102562, Paxbp1, 4931406G06Rik, Mapk8ip3, Dusp1, Gm17218, Ilrun, F630040K05Rik, Fgf1, Eml3,
Rom1, Crat, Pex16, Pck1, Nelfcd, Gm30173, Slc33a1, Gm26850, Fnip2, 4930589L23Rik, Csde1, Dennd2d, Trmt13, Akirin2, Macf1, ENSMUSG00000073753, Gm38074, Sh3tc1, Bicdl1, Fkbp14, Irak2, Tmcc1, ENSMUSG00000087371, Akt2, Ffar2,
Fgf21, Cyth2, Gm45444, Isg20, ENSMUSG00000085080, Rexo5, Eri2, Bnip3, Zfp423, Armc8, Cish, Gm17040, Stt3b, Golga4, Mpp4, D2hgdh, Rpl21-ps1, Gm37800, Mypn, 1110002J07Rik, Cdk2, Col23a1, Mprip, Fndc8, Tmem106a,
Unk, Selenok, Ghitm, Zfp219, Gm49086, Lifr, Gm49312, Commd5, Gm16537, Ppp1r1a, Naa60, Gm20695, Parl, ENSMUSG00000116793, ENSMUSG00000055972, Pbx2, Gm34804, Prelid2, Gm9949, Ndufs8, Aip, Esrra, Chuk, Med22, Rpl7a,
Zbtb6, Acvr1c, Phospho2, Acoxl, Morrbid, Psmf1, ENSMUSG00000105297, Gm37855, Zbtb7b, ENSMUSG00000105819, 2010016I18Rik, Sass6, Atosb, ENSMUSG00000082613, Mnmip1, Tmco4, Dnajc16, Lzic, Nmnat1, Ptpn12, ENSMUSG00000106950, Add1, Gm42732, Cox18, Mrpl1,
Gbp10, Gm43423, Vps29, Rad9b, Stard13, Cped1, Mrpl35, Zfp384, Gabarapl1, ENSMUSG00000097675, Prx, Mir9769, Hspb6, Misfa, Mettl9, Ate1, Gm44647, ENSMUSG00000109773, ENSMUSG00000085672, Nr2f6, Cog2, Fdx2, Gm49373, Zw10, ENSMUSG00000105991,
Plscr4, Poc1a, Otud5, ENSMUSG00000065943, Atp2b4, Swt1, Trmt1l, Glul, Rmnd1, Dcph1, Abracl, Ranbp2, Gm36283, Dyrk2, Vps54, Prpsap2, Rilp, Blmh, Myo18a, Mbtd1, Cdk13, Gm5460, Klhl33, Dmtn, Mir7212,
Efr3a, 9030619P08Rik, Cyb5r3, Gm49463, Fignl2, Tns2, Cox17, ENSMUSG00000095464, Ptprs, Cyb5a, Ltbp3, Ehmt1, Entpd2, Phyhd1, ENSMUSG00000083233, Nek6, Cfap210, Ccdc141, Zfp770, Rmdn3, ENSMUSG00000083538, Serp1, Eif2a, ENSMUSG00000106553, ENSMUSG00000103513,
Wdr77, Gm42890, ENSMUSG00000086679, Sh3glb1, Gm12610, Trabd2b, C1qtnf12, Abcb8, Prkag2, Gm42552, Coq5, Mrm2, Nudt1, C1galt1, Mdfic, Chchd3, Lmcd1, Gm24175, Gm44259, Lockd, Zdhhc13, Tenm4, Ndufab1, Cyp4v3, Homer3,
Ankrd11, Gm31718, Zfp1006, Epor, Pts, Gm47077, Ubp1, Suv39h1, ENSMUSG00000095757, Gm29358, Irs1, Clasp1, Edem3, 2810414N06Rik, Gm25336, Psen2, Gpatch2, Angel2, Tdg, Cradd, Csrp2, Ccm2, Upp1, Sptbn1, Pipox,
Gm11496, Kcnh4, Tlk2, ENSMUSG00000099681, Gm11742, H4c8, Gm11335, Sirt5, Zfp85, Mocs2, Dcp1a, Gm49252, Ldb3, Pick1, Gm49486, L3mbtl2, Gm49539, Gm49449, Adipoq, Parp9, Dtx3l, St3gal6, Eci1, Ift140, Cramp1,
Crebrf, Gtpbp2, Gata6, Tcf4, Sf3b2, Gm50203, Gm50308, Notch1, Swi5, Rc3h2, Gm37964, Prkra, ENSMUSG00000109931, Ctnnbl1, Ube2c, ENSMUSG00000086453, Acot8, Zswim3, Pik3ca, Jade1, ENSMUSG00000103843, Gm20402, Atp5pb, Gm23196, Ndufaf4,
Mthfr, Thap3, Galnt11, Gm43659, Uso1, Slc10a6, Pus1, Kntc1, Rsrc2, Phkg1, Tmem248, Cops6, Ndufb2, Gm16272, Gm24355, Nagk, Klf15, Lpcat3, Zbtb32, Tmem147, Tmem147os, Plin1, Pold3, ENSMUSG00000082922, Ubxn8,
Mtus1, Adgrg1, Txnl4b, Dhx38, Zfp809, Nrg4, Gm20661, Klhdc8b, Ccdc71, Slc26a6, Scap, Chpf, Vps4b, Adamts4, Ahctf1, ENSMUSG00000073486, Kcnk2, Shprh, Bclaf1, ENSMUSG00000069713, Jmjd1c, Gm35721, Apc2, Ric8b, Ddit3,
ENSMUSG00000092384, LOC139637967, Gm26347, Or10p22, Vdac1, Clec10a, Ankfy1, Rffl, Utp18, Rara, Odad4, Dusp3, Cfap97d1, Gm48873, Zscan12, Or2b6, Abt1, H3c6, Fermt2, Ints6, Extl3, Adra1a, Nudt18, Cln5, Gm20957,
Mgrn1, Gm49757, Gm49756, Mpc1, Zfp160, Anks1, Abhd16a, Adgrf5, Hdgfl2, Alkbh7, Myl12a, Rnf125, Fam53c, Gm18087, Iigp1, ENSMUSG00000118330, Tmem216, Ppp1r3c, Itgb6, Wipf1, Gm13866, Tti1, Dhx35, Wfdc12, Mrps28,
Ampd2, Pde5a, Snora24, ENSMUSG00000104960, Gm43011, Bpnt2, Fbxl4, Klhdc7a, Mir2139, Dnajc11, Galntl5, Zcchc8, Tbl2, Por, Ywhag, Zyx, Camk1, Bcl2l13, Akt1s1, Mir707, Kctd21, Vwa3a, Gm44661, Nupr1, ENSMUSG00000097042,
Tusc3, Stox2, Atp6v1b2, Slc18a1, Prkaca, Rbl2, Ces4a, Cdk16, Apool, Bivm, Gm8307, Cyp27a1, Tmem198, Mpc2, Arhgap18, Rnf126, Nfic, 1810014B01Rik, Lta4h, Hus1, Slc36a1os, Ndel1, ENSMUSG00000105756, Mir6926, Proca1,
Sp2, Cwc25, Ttc32, ENSMUSG00000097729, Med6, Acot4, ENSMUSG00000113475, Gdi2, E2f3, Gm48571, Naa35, Ptch1, Zfp369, Fcho2, Gm32307, Ptger2, Dcaf11, ENSMUSG00000053588, Lmo7, ENSMUSG00000053821, Gm45924, ENSMUSG00000116237, Pfkm, Cdc50c, Elob,
H2-D1, Plin4, Trip10, Gm49909, Birc6, Abhd3, 4930563E18Rik, Riok3, Hspa9, Atl3, Sdhaf2, Cpsf7, Patl1, Lzts2, A930018P22Rik, Cdan1, Mertk, Uqcc1, Rprd1b, Pde7a, Rps3a1, Gm37933, Ccdc107, Rmrp, Gpbp1l1,
Btbd19, ENSMUSG00000101493, Fblim1, ENSMUSG00000070572, Eno1, Dnajb6, ENSMUSG00000053121, Ccng2, Hvcn1, Kmt5a, Rabgef1, ENSMUSG00000072573, Pdk4, Gm17172, Klhdc10, A530053G22Rik, Adamts9, Gm45234, Tomm40, Atp1a3, ENSMUSG00000084974, Numbl, 1600014C10Rik, LOC102637012, ENSMUSG00000108778,
Pcf11, Gm45188, Apobr, Fbxl19, ENSMUSG00000110245, Pkn1, Mthfsd, Sik3, Tmod3, Nphp3, Gm33054, Cmc1, Gm17399, ENSMUSG00000111605, Elk1, Ncoa2, Tmem182, Poglut2, Eef1b2, Ndufs1, Rnf25, Stk36, Mogat1, Rgl1, Cand1,
Gm36041, Sertad2, Ifi47, Il13, ENSMUSG00000082380, Rps13-ps5, Camta2, Mettl16, Grb7, Adam11, Nup85, Cbx8, Atp6v1c2, Entpd5, Gm47730, Gm37872, Zfp708, Slc6a19, Hmgcs1, Atxn7, Gnpnat1, Dlgap5, Ubac2, ENSMUSG00000102112, ENSMUSG00000107344,
Zfp706, Gm26766, Azin1, Sybu, Zc3h3, BC024139, ENSMUSG00000116416, Senp1, ENSMUSG00000097150, Rpl24, Gm28037, Arl6, 4930547E14Rik, Tfb1m, 1700102H20Rik, Stub1, Mir7214, BC004004, Abcf1, Mir7b, A230051N06Rik, Gpr108, Ypel5, Epb41l4aos, Gm23639,
Ap3s1, Tnfaip8, B430212C06Rik, ENSMUSG00000118168, Hps1, Arl3, Sfxn2, Smndc1, ENSMUSG00000117768, Trdmt1, Stard7, ENSMUSG00000103957, Spef1, Eif6, Gm16098, Kirrel1, 1700113A16Rik, Hmgcs2, Adh1, Ncbp1, Tstd2, ENSMUSG00000086139, Cyp2j9, Exo5, Thrap3,
ENSMUSG00000059291, Gm13074, Gm43809, Rassf6, Naaa, Cops4, ENSMUSG00000087786, Tmem175, Gak, Tnpo3, ENSMUSG00000108145, Dnah6, ENSMUSG00000101655, Iffo1, Lrp6, ENSMUSG00000089263, Rdh13, Nectin2, Zfp574, Zfp14, Ucp2, Coa4, Gm45548, Tmem219, Zfp689,
B130055M24Rik, Spef1l, Rnh1, Elavl1, Dlc1, Mbtps1, Nup133, Gm45890, Tmem123, Acp5, Rnf111, Gm28267, Gm20257, ENSMUSG00000098850, Myl1, A830008E24Rik, Gm9530, Tagln2, Rps12, Gm23130, Vnn3, ENSMUSG00000110986, Ptbp1, Llph, Cs,
Dbnl, Gm11992, Sun3, Nhp2, Slc36a1, Larp1, Eif4a1, Mink1, Vps53, Adap2, Gngt2, Nbr1, ENSMUSG00000093083, Gm36495, Gm47375, Timm9, 2700049A03Rik, Daam1, Ppm1a, Sipa1l1, A730081D07Rik, Ssbp2, Tent2, Trappc13, Trim23,
Shld3, 4930572G02Rik, Rnase10, Pck2, Rcbtb1, Mir8098, Zfpm2, Maff, Smdt1, Pacsin2, Gm9961, St6gal1, Osbpl11, ENSMUSG00000117263, Brd2, Atat1, Ubd, Trem2, Gm46575, Wdr43, Ino80c, Egr1, Rpl17, Gm23301, Snord58b,
Slc66a2, Ehd1, Gm14963, Ppp1r14b, Incenp, Gm50324, Lpxn, D930032P07Rik, Armh3, 4930505N22Rik, Commd3, Lhx3, Itpa, Ralgapa2, Lmna, H4c14, Gm38227, Gm12500, Dbt, Enpep, Aptx, Prpf4, Cdc26, Stk40, Azin2,
Hsd17b11, Gbp11, Gm43019, Gm15498, Spacdr, Nt5c3, ENSMUSG00000107558, Mtmr14, Hnrnpf, Apobec1, ENSMUSG00000109049, Aldoa, Mvp, Bag3, Fuom, Gm45301, Trmt9b, Lzts1, Il15, Ap1g1, 2810013P06Rik, D630033O11Rik, Cgnl1, Msl2, Ppm1m,
Myl3, Cenpi, Vcf2, Flacc1, Fzd7, Zfand2b, Gm37954, Gm28610, Cep350, ENSMUSG00000102833, Gm32569, Hsd17b7, 3110045C21Rik, Atf6, ENSMUSG00000053925, ENSMUSG00000111897, Sbno2, Atp5f1d, Rfx4, Gm47591, Acss3, Krr1, Slc22a5, Rpl26, Ctdnep1,
ENSMUSG00000105100, Ccdc57, Mir6538, Rnf144a, Gm47948, Numb, ENSMUSG00000064412, Prpf4b, ENSMUSG00000113170, ENSMUSG00000092116, Cdk7, Kdg4, Gm41096, Gm48004, ENSMUSG00000114316, Sugt1, Tbc1d4, ENSMUSG00000088971, Npr3, Gm5144, Zhx1, Gm29394, Gm49490, Tmbim6, Tarbp2,
Cbx5, Ubald1, Thpo, Mrpl39, ENSMUSG00000097139, ENSMUSG00000097154, ENSMUSG00000117637, Gm49984, Gm49985, Dele1, 1700086O06Rik, ENSMUSG00000118117, Ppic, Map4k2, Rasgrp2, ENSMUSG00000118100, Stambpl1, Kif11, ENSMUSG00000114796, Fam171a1, Sp3os, Duoxa1, Blvra, Mrps26, 4930473A02Rik,
Zfp133-ps, Dnajc5b, 4931440P22Rik, Gpatch4, Alg14, 4930555A03Rik, Pip4p2, Dnaja1, Slc31a1, Fkbp15, Mtap, ENSMUSG00000048747, Gpatch3, Pafah2, H6pd, Abcb1a, Nub1, 2900005J15Rik, Gm3716, Rbm47, Clock, Arhgap24, Aff1, Grk3, 4933404O12Rik,
Calu, Cpa5, Fam13a, ENSMUSG00000079511, Ccdc142, Spr, Snrpg, Atn1, Ndufa9, Apoc2, Gm44659, ENSMUSG00000093153, ENSMUSG00000108332, Zfp715, ENSMUSG00000108620, Gm44552, Gm44851, Hikeshi, Arrb1, Gm44729, Zfp629, Cdc16, Thap1, Nr3c2, Gm9725,
ENSMUSG00000074178, Siah1a, ENSMUSG00000093005, Mt1, Mtmr2, Angptl8, Mir100hg, Fdx1, C920006O11Rik, Ibtk, 1700102P08Rik, Mir2137, Ikbkg, Adgrg2, Abcb6, Dars1, Zbed6, Zc3h11a, Nek7, Gm37653, A130010J15Rik, Akap12, Fbxo30, ENSMUSG00000097007, Echdc1,
ENSMUSG00000110830, Rev3l, Eif4ebp2, Ado, Upb1, Snrpf, 4933408J17Rik, Coq10a, Lyrm7, G3bp1, Adprm, Sco1, Trp53, Elp5, Gm12733, Ccl6, Lhx1, Dynll2, Ormdl3, Hexim1, Arhgap27, Cep95, Amz2, Arsg, Mir3968,
Lpin1, Jdp2, Gm47863, Gm10432, Zfyve21, Xrcc3, ENSMUSG00000089211, Isca1, ENSMUSG00000089875, Gm47586, ENSMUSG00000110393, D030007L05Rik, Lysmd3, Ppwd1, Cenpk, Gpbp1, Mtrex, Dhx29, ENSMUSG00000102151, Fbxl6, Slc52a2, Xpnpep3, St13, Tef, Pmm1,
ENSMUSG00000087168, BC106179, Iqcg, Rpl35a, Lmln, Golgb1, Cryzl1, Rcan1, Prdm9, Stk38, Ccdc167, ENSMUSG00000117434, Ccnd3, Gm21981, Tgif1, Gm37555, Srsf7, Ttc39d, Ammecr1l, Proc, Phax, Aldh7a1, Aldh3b1, Mus81, ENSMUSG00000117966,
Scd4, Mllt10, Gm25147, Gm23969, Dcaf17, Mettl8, ENSMUSG00000052371, Mtch2, Chmp4b, Adig, ENSMUSG00000086114, Pld1, ENSMUSG00000085174, Nhlrc3, Proser1, Dcst2, Rab13, Gstm1, Rnpc3, Gm43749, ENSMUSG00000096974, Rgs3, Ppcs, Zmynd12, Plekhg5,
Mib2, Rbks, Babam2, Ywhah, Tmem129, Tacc3, Pcdh7, 4932441J04Rik, Smim14, Gm43552, ENSMUSG00000107195, Sec31a, Atp5me, ENSMUSG00000118523, Orai1, ENSMUSG00000106555, Hmgb1, Repin1, Gm44965, Timcc, Xpc, Lsm3, A730049H05Rik, Cdca3, Usp5,
ENSMUSG00000056771, Clec2d, Gpr19, 2810454H06Rik, Leng9, Exoc3l2, Lin37, Tbc1d17, Dhdh, Dnhd1, Wee1, Mical2, Ypel3, ENSMUSG00000055323, Gm10584, Gm44891, Edrf1, Tspan32os, 2610005L07Rik, Ciapin1, Coq9, Ist1, Klhdc4, ENSMUSG00000077421, Tcf25,
Nrp1, Mir1903, Rgl3, Gm25861, Bbs4, Tipin, Aph1b, Rasa2, Thoc2, Srpx2, Pcmtd1, ENSMUSG00000093963, Ankrd23, Cflar, Prkag3, Gm37447, Gm1627, Stx6, Adat2, Pex3, Col10a1, Gcc2, Lims1, Gm16143, Apba3,
Slc16a7, Gm47862, Nabp2, Zmiz2, ENSMUSG00000085772, Zfp62, Mir7671, Irgm2, Llgl1, ENSMUSG00000085532, Traf4, Gm11192, Ift20, Tnfaip1, Spag9, Gm20659, Gaa, Slc38a10, Mettl28, Srp54a, Hif1a, Dlst, Eml5, Atp5mj, Tex22,
Sp4, Smim13, Hivep1, Gm34466, 4833420G17Rik, Pdhb, ENSMUSG00000100162, Dleu2, Gm4251, Dnajc15, Ugt3a1, Prlr, Cdh9, ENSMUSG00000115715, Ncald, Xrcc6, Desi1, ENSMUSG00000115925, Hdac10, Pcbp2, Cyp2ab1, Gm49599, Atp6v1a, Nsun3, E330011O21Rik,
Itsn1, Gm31641, Lix1, Zbtb22, Ticam1, Gm22542, Npc1, Paip2, Gm41693, Txnl1, Acy3, Rbm14, Gm21992, Sipa1, Mir6991, Ganab, Gm50300, Pum3, Ermp1, Pi4k2a, Dnmbp, Btrc, Taf5, Mcm10, St6galnac6,
Mapkap1, Gm13484, Arl6ip6, Prpf40a, Mir7222, Ext2, Aqr, Ubox5, Fastkd5, Plagl2, Stk4, Adrm1, ENSMUSG00000048106, Commd2, Gatb, ENSMUSG00000085527, Scamp3, Chtop, Amy1, Papss1, Kyat3, Ctps1, Ptp4a2, Rpa2, Gm13021,
Miip, Fv1, Mob1b, Abraxas1, Gm43514, Pole, Pxmp2, Lrrc43, Gm42626, Psmg3, Gm26938, Bet1, ENSMUSG00000108371, Dysf, Mxd1, Eogt, Tsen2, Zfp637, ENSMUSG00000107791, Aebp2, Myadm, Apoc1, Fcgrt, Trim6, Gm21123,
Lyrm1, Dcun1d3, Uqcrc2, Gm45112, Tacc2, Or13s1-ps1, B430010I23Rik, Mir8111, Calr, ENSMUSG00000087685, Irx3, ENSMUSG00000046413, Carmil2, Mtss2, Cdt1, Agt, Gm10717, Mre11a, Ankrd49, Fli1, Gm48740, Islr, Rps27l, Cyb5r4, Clstn2,
ENSMUSG00000101001, Ip6k2, Tgfbr2, Sec22c, Mageb18, Tsc22d3, Tlr8, Phlpp1, Gm20753, Kdsr, Insig2, Dnm3, Cfap45, Gm37858, A330023F24Rik, ENSMUSG00000112710, ENSMUSG00000111923, Baz2a, Spryd4, Dnajc14, Patz1, 4921536K21Rik, Dusp18, Fam161a, Stk10,
Ulk2, Ccdc42, Tax1bp3, Emc6, Fam222b, Gm17235, Dgke, Ramp2, Eftud2, Dnaaf19, Gm22000, Smarcd2, Nol11, Hbp1, Nampt, Strn3, ENSMUSG00000096349, Foxn3, Cmah, Gm29458, ENSMUSG00000114662, Nol7, Rnf44, Adk, Ercc6,
Ccser2, Mapk1ip1l, Mettl17, Otulin, Gm8705, ENSMUSG00000093387, Arfgap3, Zcrb1, Pphln1, Csad, Cdip1, Slc25a1, Lpp, Tbc1d23, Rsph3a, Gm1604a, Mcrip2, Sik1, Hsd17b8, Ehmt2, Fem1a, Clpp, Xdh, Ube2d2a, Arap3,
Rce1, Gm9895, Qsox2, Ntng2, Gorasp2, Gm26558, Slc39a13, Emc7, Mkks, Slx4ip, Gm56450, Csnk2a1, Rbm39, A530013C23Rik, Fabp5, Kpna4, Gm15417, Mir7225, Gstm7, Camk2d, Rnf20, Orm2, Spata6, Ptch2, Stx12,
Gm13033, Slc9a1, Mir5122, Gm43566, Chpf2, Tbc1d14, Gm42983, Gm7467, Polr2b, Noa1, Utp3, Cxcl1, Gm43422, Rnf10, A430033K04Rik, Pon3, Paip2b, Smyd5, Gm43863, Erc1, C2cd5, Ssc5d, Rps5, Zfp446, Dyrk1b,
Zfp788, Klk10, 0610005C13Rik, Herc2, Gm34121, Ramac, Gm26862, Gm44633, Stx4a, Smim38, Gm16180, Fcor, Gm39121, Mcf2l, Mak16, AI429214, Large1, Hook2, Gm5914, Cyb5b, Gm15898, Fsaf1, Gnpat, Prkcsh, Odad3,
Treh, BC049987, Zc3h12c, ENSMUSG00000065037, ENSMUSG00000111757, ENSMUSG00000103715, Alas1, Gm33564, Shisa5, Azi2, Acaa1a, Uprt, Hibch, ENSMUSG00000093843, Smarcal1, Serpinb8, Cfap221, Steap3, Arpc5, ENSMUSG00000066752, Lrrc52, Gm8948, ENSMUSG00000112842, ENSMUSG00000112289, Tbc1d15,
Gm11947, Peli1, Acyp2, Gm12265, Snord49b, 2410006H16Rik, Fxr2, Ppm1d, Nme2, Mrpl45, Gm11594, Fbxl20, Acly, Atxn7l3, Gm11627, Rprml, Tbcd, 1700031P21Rik, ENSMUSG00000113392, Tmem229b, Acot3, Gm48381, ENSMUSG00000093765, Gm48890, ENSMUSG00000084788,
Gm36346, Zfp87, Gm26965, Mef2c, Tmem161b, A230107N01Rik, Rps18-ps4, ENSMUSG00000064455, Gm16416, ENSMUSG00000114553, Naa30, Spryd7, Chmp7, Tsc22d1, Adamts12, Gm24041, Pla2g6, Rpl3, ENSMUSG00000105167, Atf4, Mzt2, C2cd2, Prss21, Tedc2, ENSMUSG00000088022,
ENSMUSG00000117084, ENSMUSG00000117007, ENSMUSG00000117050, Rnf8, ENSMUSG00000098374, Zbtb12, Frs3, Uhrf1, Rab12, Ppm1b, Mtpap, Fzd8, ENSMUSG00000065145, Gm10544, Cd63-ps, ENSMUSG00000086607, Wdr7, Vegfb, Nxf1, Pyroxd2, ENSMUSG00000117848, Acbd5, Gm13387, Gm13537, Atf2,
Gm14426, Nfe2l2, E030042O20Rik, Fkbp7, Gm25857, Tmem87b, Zhx3, Ctsa, Neurl2, Ca3, ENSMUSG00000082766, Sucnr1, Prune1, Chd1l, Gm43075, Sec24d, Cryz, Tyw3, Pnisr, Map3k7, Mir207, Tesk1, Gm12503, Gm12506, Orm1,
Tlr4, Nfia, Magoh, Lypla2, Sdhb, Gpr157, ENSMUSG00000082140, Armc10, Fbxl13, ENSMUSG00000088359, Il6, Gm22847, 5430416N02Rik, ENSMUSG00000098711, ENSMUSG00000098793, Gm42690, Rps15a-ps5, Oasl1, Gm13822, Gm42748, Denr, Stx2, Tyw1, Tmem270, Brat1,
Atp5mf, Gng11, Sgce, Cav2, Spmip4, Lsm5, Ppm1k, Zfp638, Kbtbd8, ENSMUSG00000085413, Gm44065, Gm44013, Bcat1, Leng1, Ehd2, Ap2s1, Calm3, Cic, Gm44734, Trim21, Trim66, Plekha7, Sez6l2, Asphd1, 9430038I01Rik,
Rassf7, Babam1, Ushbp1, Nwd1, Ndufb7, Zswim4, Get3, Dhps, Gm15889, Gm15890, Cog8, Nip7, Gm45721, Pard3, Gm7769, C2cd2l, Pafah1b2, ENSMUSG00000100825, Stag1, Mlh1, Epm2aip1, Ddx3x, Cul4b, Tab3, Igbp1,
Zmat1, Huwe1, Syap1, Gm3052, Tsga10, ENSMUSG00000100007, Ccdc150, Gm34066, Bzw1, Wdr12, Glb1l, Stk16, Mir6344, Sphkap, Relch, Pign, Gm37779, Dsel, Snrpe, Dennd1b, Lamc1, Rnasel, C230024C17Rik, Qsox1, Angptl1,
Gm28693, Pou2f1, Gm26665, ENSMUSG00000094668, Acbd3, Sgk1, Srgn, Ddt, S100b, Trappc10, 2310011J03Rik, Txnrd1, Igf1, Ptges3, Gm23582, Ublcp1, Btnl9, Phykpl, Pemt, Tmem11, ENSMUSG00000081340, Trpv2, Snord49a, Wrap53, Tlcd1,
Slfn5, Wfdc21, Rnft1, Stard3, 1700003D09Rik, Coa3, Gm28156, Strada, 4732490B19Rik, ENSMUSG00000085636, Kcns3, Hpcal1, Prkar2b, Agmo, Psma3, Dhrs7, Acot5, Coq6, Ccnk, Setd3, Gm3379, Tasor2, Yae1d1, Omd, Qng1,
Zfp273, Gm47533, Plk2, Il6st, Gm48601, Nid2, Gng2, Pde12, ENSMUSG00000096052, Mir7672, Dph3, Oxnad1, Wapl, ENSMUSG00000115007, Micu2, ENSMUSG00000097303, Gm49093, Zfat, Gpihbp1, 5031439G07Rik, Abcd2, ENSMUSG00000116190, Endou, Olfr278-ps1, Tuba1c,
ENSMUSG00000005983, Ift38, ENSMUSG00000103481, Dnaja3, Tmem41a, Senp2, Kalrn, Gm9968, Cfap298, ENSMUSG00000116607, Pkmyt1, Atp6v0e, Ggnbp1, Cdkn1a, ENSMUSG00000067575, C2, Ranbp3, Ralbp1, Epas1, Zfp438, Mapre2, Gm5969, Sting1, AC163347.1, Prdx5,
A330032B11Rik, Grk5, Sec61a2, Rapgef1, Fbxw2, Stom, Cd302, Dhrs9, Ift70a1, Kbtbd4, Ndufs3, Shf, Mavs, Cst3, Gm14216, ENSMUSG00000080415, Gm22043, Gm8109, Ube2q1, 4632404H12Rik, Ltap1, Ubap2l, Ilf2, Ciart, Dclre1b,
Magi3, Rtca, Cnn3, Wls, Aco1, Tomm5, Gm11216, 0610025J13Rik, ENSMUSG00000028698, Elovl1, Zfp46, Pink1, ENSMUSG00000098364, Gm21969, Tcf23, Gm43851, ENSMUSG00000088949, Sparcl1, ENSMUSG00000097877, 2900026A02Rik, Gm24671, Gm42986, Rcc1l, B230377A18Rik, Bcl7b,
Ufsp1, Mir8116, Gm15739, Gm43598, Pdia4, Zfp775, Atoh1, Gm45216, Slc6a12, Ferry3, Olr1, Irag2, Zfp628, Epn1, Plaur, 4732471J01Rik, Lipe, ENSMUSG00000109015, Fbl, Gm26920, Zfp566, Gm18256, Prmt1, Gm44861, Or52s1,
Gm44773, Maz, Pnpla6, Cers4, Gm44956, Gm10060, ENSMUSG00000109674, 5430403N17Rik, Kxd1, ENSMUSG00000110580, Cyld, Herpud1, Agrp, Nfatc3, Psmd7, Zfp810, Vps26b, Ncapd3, Pus3, Gm47204, Cul5, Cox5a, Scamp2, Nedd4, Eef1a1,
Pfkfb4, Gm38004, Fam3a, Nono, Rs1, Ca5b, Prex2, Eif5b, Txndc9, Mrps9, Tpp2, Sh3bp4, Ndufa10, Gin1, Serpinb5, Epb41l5, Rab29, Acbd6, Dcaf6, Gm37469, Uap1, Alyref2, Gm38118, Cdk19, Snx3,
Pbld1, Gstt3, Gm20441, Cdc34, Gm48495, Zbtb7a, Tcp11l2, Gm17745, Osbpl8, Or2v2, Acsl6, Cnot8, Pmp22, Glp2r, Kdm6b, 2810408A11Rik, Neurl4, Mir7653, Ypel2, Pip4k2b, Mir8102, Tmem101, Fam20a, Armc7, Mrpl38,
ENSMUSG00000085434, Narf, Itsn2, Sf3b6, ENSMUSG00000113587, 6030469F06Rik, Gm48616, Heatr5a, Fntb, Abcd4, Zkscan3, 4930447K03Rik, Gm48703, Gm37698, Phactr1, Gm32834, Gm47603, Slc71a2, Enc1, ENSMUSG00000089785, Tkt, Uqcc5, Anxa8, Psmc6, Sap18,
Mir3077, Gm5802, ENSMUSG00000114571, ENSMUSG00000115637, Eif3d, Gm49437, ENSMUSG00000116506, Prr13, Hapstr1, Klhl24, Psmd2, Ephb3, A230028O05Rik, Abhd10, ENSMUSG00000085705, Snrpc, Zfp870, Gm20547, Sema6b, Tincr, Khsrp, Vapa, 1110020A21Rik, Ttc7, 4833418N02Rik,
Arhgap12, LOC118568368, Srp19, Sil1, Gm50149, Gm50163, Dcp2, Nars1, Gm50346, Zfp91, Gm44505, Rcl1, ENSMUSG00000114673, ENSMUSG00000043623, ENSMUSG00000086430, Yme1l1, Mastl, Gm25541, Gm13421, Usp20, Gpr107, D330023K18Rik, Tor2a, Gm13746, Agps,
Frmd5, Zc3h6, Gm10762, Stk35, Polr3f, Dzank1, Bcl2l1, Slc35h1, Aurka, Cstf1, Dido1, Tpd52l2, Prkci, Gfm1, Gm53012, Rorc, Mindy1, Cenpe, ENSMUSG00000083376, ENSMUSG00000085351, Snapc3, Gm12731, Ccdc163, Mmachc, Cdc20,
Sfpq, Bsdc1, Iqcc, Eya3, Clic4, Necap2, Rere, Aurkaip1, ENSMUSG00000106269, Klhl7, Cenpa, Zfp513, Nudt9, Gm43545, Idua, Fgfrl1, Kdm2b, Tmed2, Septin14, Hip1, N4bp2l2, Sdhaf3, Gm26774, Creb3l2, Skap2,
Gm44077, 0610030E20Rik, 1600020E01Rik, Washc2, 9530062K07Rik, Tpi1, Mlf2, Sspn, ENSMUSG00000108807, Zfp108, Rab4b, Usf2, Hpn, ENSMUSG00000108950, Ppme1, C2cd3, Arap1, Rps15a, Eef2k, Chp2, Tnrc6a, Dctpp1, Ctf1, Uros, Bccip,
Adam3, ENSMUSG00000109818, ENSMUSG00000110157, Ndufa13, Smim7, Rnf150, Adcy7, Kars1, Terf2ip, Gm10612, Itgb1, Med17, Col5a3, ENSMUSG00000089465, Hspa8, Ift46, Gm16124, Rbpms2, Gm47789, ENSMUSG00000111774, Rp31-ps19, Foxo4, Ribc1, Smc1a, Gm38342,
Fam117b, Ino80dos, Zfp142, Bcs1l, ENSMUSG00000101662, Ube2f, Hdlbp, Tmem37, Gm29500, Gm37748, ENSMUSG00000091993, Drc8, Gm37542, Trmt11, Mcm9, Tbc1d32, Vsir, Arid5b, Midn, Pias4, Cdk17, Rab5b, Tcn2, Lif, Uqcr10,
Rab1a, Efcab9, Lcp2, Hnrnpab, Sec24a, Uqcrq, Anxa6, Gm12258, Zfp867, ENSMUSG00000085748, Snord118, Gm12306, Cntrob, Trappc1, Rabep1, Adap2os, Dhx40, Septin4, Abi3, Med1, Ddx5, Cacng4, Cdc42ep4, Sec14l1, Rab10,
Ldah, Gm48075, Adam17, Gm49586, Dld, Gm48264, Pygl, Mnat1, Pals1, Nek9, Gm6566, Mplkip, Sugct, Gm48778, ENSMUSG00000082396, H3c11, Ddx41, ENSMUSG00000114633, Zfp874b, Gm47467, Gtf2h2, Slmap, ENSMUSG00000093034, Ncoa4, Tep1,
Gm26782, Gm49342, Pnp, Dhrs4, Nup58, Rhobtb2, Pdlim2, Sorbs3, Polr3d, Mir320, ENSMUSG00000092664, Pcca, Angpt1, Trps1, Gm26684, C030006K11Rik, Txn2, Ift27, Gm49694, ENSMUSG00000093394, ENSMUSG00000118456, ENSMUSG00000097827, Eif4b, ENSMUSG00000116274, Marf1,
Rfc4, ENSMUSG00000116733, Eaf2, Cd47, Pros1, Krtap6-2, Mrap, Gm49727, Gm41517, Lmf1, Gm16580, Gm36199, Cfb, Ppp1r18, Gnl1, Prr3, Cdc5l, B230354K17Rik, Sh3gl1, Plin5, ENSMUSG00000117335, 2010106C02Rik, Svil, Sncaip, Trmt112
